Gene set: Colon HCA-46 PDB:200092 HCA-46 CRC65
Species: Homo sapiens
Database: Enrichr library ProteomicsDB 2020
Set type: proteins with high abundance in a cell line or tissue by mass spectrometry
Resource: https://www.proteomicsdb.org/

Genes (518):
PRDX5, BARD1, ZNF385A, ACSM3, IFRD2, LPIN3, SHROOM1, MARVELD3, PHF12, TRIM2, GNG4, MPZL2, MAST4, LRRC57, GDPD3, LRRC1, GOLM1, FXN, SUMO3, VIL1, GRHL2, LIN37, PRR15, EHHADH, TPI1,
PPP1R1B, NUDT14, GALM, EPHX2, KRAS, MYO1A, KHK, TOMM34, PHF21A, FRK, CLN3, UBE3B, MUC13, PLEK2, HSD11B2, IGFBP4, LYST, PITHD1, RALGAPA2, EML4, ZNF740, TPRN, HMGCS2, CD9, DDAH2,
ALDOA, BNIP3, CASK, HEXB, GIPC2, PUS10, ACP1, FHIP1B, NEK3, ATP8B1, PCSK9, GALNT12, BCL2L15, KIF16B, CASZ1, ACOT13, CRIP1, GTF2IRD1, TAOK2, ACO1, MRM1, EPB41L1, RNPEP, MYO7B, ITPA,
TMT1B, CBFA2T2, PLEKHA6, ITGB8, CCDC28A, FCER1G, GLCE, IVD, KLF5, IDNK, AK3, FER, PRR15L, TMEM87A, FOXP4, RPP25, ALDH6A1, MDK, JMJD7, PBLD, PDZD8, ANKRD22, PGK1, CKB, HNF4A,
CMPK1, ERGIC2, TST, RPTOR, NUDT12, ALDH1B1, NUDT19, NIT2, FBXL20, TXNDC12, HMGB1, ZNF511, PIK3C2B, RCOR1, NOTCH1, ANXA4, AKAP1, WNK4, ANKS1A, PIAS1, RIPK3, ACY1, REST, EDEM3, AGMAT,
ITGA2, PACS2, PRKCZ, NANS, NDRG1, FABP1, HSDL2, SMYD2, CRAT, CRYL1, SLC27A2, GALNT4, PFKFB4, MAPK7, HDDC3, GPI, TMEM161A, SIK2, SYNE2, TSC22D1, FNTB, HDGF, DIAPH2, ETHE1, ANP32E,
TCEA3, SPHK2, PKLR, PRUNE2, USP54, RBM47, ACOT11, DHRS11, MYH14, CNPY2, EIF6, EPC1, ZBTB1, LRP1, DYNC1I1, SNX4, TBX3, PLIN2, HEPH, VGLL4, CKMT1B, ERMP1, ASB9, DDC, SYAP1,
CRTC1, RNF149, SMYD4, CHCHD10, BLTP3B, CTNNB1, ADCK5, ZNF768, TMEM68, NPEPL1, PNPLA2, HTD2, TADA1, CHD9, WIPF2, UQCC6, SIGMAR1, KLC4, ALDH2, ACADS, FERMT1, PPIP5K1, CEACAM5, NDEL1, POFUT1,
GAN, DDX59, FUT4, TRERF1, SIRT5, LGALSL, EPCAM, LTBR, ZHX3, ANKS4B, ZBTB7B, MAPK13, HOOK1, DTD2, EPB41L4B, ATP1A1, PNP, POLI, DNAJC25, DDAH1, CES1, GFPT1, CYP2S1, GALK2, SMUG1,
POMP, TARBP1, SENP6, ABL1, HTATIP2, SLC12A2, KIF13B, PTGR1, ENTPD6, PHYH, SFXN5, MLXIP, SELENBP1, UBE2N, EPN2, TGM3, CSPP1, PARP4, CMC2, TAGLN2, ARHGAP5, ITGB4, ERP44, RAB3IP, HDHD3,
EEA1, CDH1, MYO15B, STX3, GPX2, NR2F6, ENTPD5, PCK2, HECA, GPHN, PPM1H, CMAS, NDFIP2, COXFA4L3, CA9, SEPHS2, MANSC1, DENND4C, GORASP1, AP3M2, ACY3, SPPL2B, LENG9, TSPAN6, SLC12A7,
PAFAH2, PANK1, GPATCH2, ITGA6, SERPINB1, NFIB, ZNF579, BSPRY, ACP6, CISD3, ALDOC, CC2D1A, NBEAL1, CMTM4, OCRL, RAB11FIP4, IDH1, ZC3HAV1L, LATS1, PFKFB2, TMEM164, CPT1A, KDM6A, FKBP4, BPHL,
GALNT6, TPCN1, GSR, QPRT, ELMO3, HDAC8, DPEP1, ARHGEF10L, CAMSAP3, SLC44A1, AHDC1, BKGD, ZNF703, REPIN1, CAB39L, EIF5A2, PRPS2, ATG16L1, ARHGEF5, LPIN2, AKAP10, RAB20, BCOR, DHRS7B, ZDHHC20,
FDPS, KBTBD11, ADAT2, MPI, MPP7, PEBP1, SCLY, GPSM2, TTC38, KIAA1671, TMCC1, TYW1, HACL2, B4GALT7, TNS4, LONP2, GGH, USP40, TMEM161B, EIF1AX, PMS2P11, MCTP2, WDR45B, STX17, TNFRSF10B,
KDM5C, FCGRT, ZBTB2, ERBB3, TMEM102, CDAN1, MAOA, ENGASE, PNPO, AGPAT2, TBCE, MYO1D, ACSL5, DEPTOR, FHIP1A, KDM3A, SLC35B3, PDSS2, TSTD1, SNX9, TAF5L, MAPK3, EPS8L3, ZER1, NDRG2,
POF1B, FAT1, KANK1, MYO5B, PPP1R13B, BROX, TXN, ARL15, DOCK6, DNM3, PRSS8, DHRS13, FBXO11, MOCS3, TMEM128, AKR7A3, PARS2, NUDT4, PM20D2, SSH2, MED13, SERINC3, DHX34, USH1C, SORD,
CHMP4C, PECR, SUOX, NKIRAS2, C9orf40, ARHGAP32, BTD, RAB11FIP1, DNAJA2, FIRRM, SULT2B1, AMACR, TSPAN8, COA5, TMEM141, COQ5, ARID5B, RHPN2, MB, GOLIM4, SACK1F, STX6, PUS7L, IRF6, LARP6,
NGEF, GALK1, MVP, IFITM3, ATP1B1, ITFG1, FARP2, SDCBP2, CTNNA2, CARD9, NAXE, LGALS4, GNPNAT1, PTPRK, ACSS2, DLG3, EXOC6, MZT2B, ZKSCAN1, PTRHD1, RPS6KA5, DBI, ERCC5, HNMT, PYCARD,
ENDOG, BCL9, DHRS3, CDH17, SHMT2, ALDH3A2, SS18L2, ACSF2, ACAA2, NF1, CAT, LZTFL1, PIBF1, GOSR1, ARSL, RGL2, FYCO1, PCBD2, MLLT6, MLX, TTC12, ARFIP1, HMBOX1, CHMP4B, IREB2,
GPA33, TDP2, TUFT1, IRF2BP2, PCMTD1, PPP1CC, TACC2, ACAD11, WNK2, PGM5, TMT1A, CES2, FXYD3, PDK2, GMDS, RAB25, TBL1XR1, CADPS, IFT74, CNNM4, LGALS3, TNRC6C, APEX1, SULT1A3, NUDT15,
CTH, EPHB2, ARHGEF40, ELF3, TMEM135, ICA1, DCTPP1, EPS8, GALE, ZDHHC3, TJP2, LLGL2, STARD13, RAVER2, ANKRD16, SERINC5, CAPN5, ZNF629
